ZNF343 (zinc finger protein 343)
Homo sapiens, ChEA3 tissue library, adipose

Content: genes co-expressed with the factor in samples of this tissue

Co-expressed genes (300):
RMP64, ABRAXAS1, ZNF567, NVL, ZNF197, STX18, DCUN1D2, MPHOSPH10, NUP107, PARN, ZNF846, TTC23, SLC4A1AP, CNOT10, FSAF1, GTPBP10, OFD1, ZNF225, ZNF133, THOC5, SNIP1, IFT54, FIP1L1, WDR19, NKAPD1,
ZNF502, ZNF530, TMF1, MBD4, IWS1, SETD4, RPAIN, USP48, ZNF227, TOR1AIP1, SEPTIN7P2, TTF2, KRABD4, CARD6, ZNF461, RNMT, ZNF41, GPRASP3, ZFP82, PEX1, DDX46, ZMYM4, ZNF23, ZCCHC7, CEBPZ,
ZNF558, ZNF7, ZNF614, IFT38, IFT81, ZNF486, EIF2B4, THUMPD2, ZNF175, ZNF875, DNAL1, CFAP44, ZNF780B, SMAD1, INTS8, RBM19, ZNF420, TSLIG2, ZEB1, ZNF615, PIWIL4, MOB1A, PPFIA2, CFAP70, NGLY1,
ZNF354C, KCTD3, GOLGA5, TCTN2, AATF, ZNF623, ZFP69, THRAP3, ZBTB35, ZNF135, TTC21B, EDRF1, ZNF549, DENND6A, MAP7D3, ZNF18, ZNF34, GTF2H2, SEC24B, FAM149B1, ZNF136, DET1, ZNF396, ZNF765, IK,
CBY1, RBM34, PRDM4, WRN, ZNF525, ZNF823, ZNF283, DNAAF11, RSL1D1, CFAP20DC, ZNF596, ELP2, ZNF773, ZNF350, RPGR, ZNF230, OBI1, ZNF337, KLHL42, ZNF785, C21orf91, METTL15, ZNF841, ZMYM1, PKNOX1,
CFAP36, BEND7, ZNF256, NSMCE2, DPY19L4, NOL8, ZNF619, CCDC25, CCNJ, PHF20, EIF2S3, YPEL4, UTP6, PABPC5, ZSCAN20, WASHC2A, DZANK1, SCAND2P, ZNF600, ZMYM6, CTD-2245F17.3, GIGYF2, RBAK, CFAP263, TRAFD1,
SLC10A7, SPIN4, LRRC27, QNG1, DONSON, ZNF529, CYP2U1, FGGY, CCDC47, MTRF1L, ATP8B3, DFFB, CEP112, RNF115, ZNF852, GMEB1, ZNF410, TMEM67, SPIN2A, PPWD1, HAUS8, ZNF559-ZNF177, ZNF701, COG6, GCC2,
PAPOLG, ORC3, SART3, USP13, WASHC2C, ZNF146, RP11-159D12.5, LARP7, AC005154.7, ZNF182, PABIR3, DHX40, ZNF33B, MPI, SHF, BBOF1, ZNF25, ZNF605, TXNL4B, MCPH1, TBP, HDAC8, CCDC191, RAD17, HCFC2,
PMS1, CECR7, CMSS1, TMEM87A, LCA5, RIC1, MDH1B, C14orf93, HAUS6, TERF2, CEP44, CUTC, B4GALT4, TBCE, IRAK3, THUMPD3, HELQ, ZBTB49, SPICE1, ZNF134, FRA10AC1, ZC3H14, ZNF347, G2E3, CEP83,
ZFP14, MYNN, MAP4K5, ACBD3, RPS6KB1, DNAJC24, INTS12, KIF3A, ZNF19, ELP1, ZZZ3, MRPS31, CHM, LAS1L, LRRFIP2, IMPACT, GOLGA8R, CCDC158, MCM9, BBS7, FAM184A, FBXO38, TARS3, ZNF250, RXYLT1,
EPB41L4A, ATP6AP1L, FAM161B, PCTP, ZNF569, SSRP1, CH17-472G23.2, CDC27, C5orf34, RFC1, TPR, ZNHIT6, TMEM260, ZFP90, AP4B1, WDR17, ZNF223, NRIP2, ANKRD27, FAM161A, MIER3, TARBP1, ZNF639, LINC00680, ZNF585B,
SKOR1, GLE1, ZNF649, ZNF677, CALCOCO2, PMS2, TAF1, LASP1NB, ZNF616, CEP95, ZNF555, KLHDC1, LRIF1, CCDC163, FXYD6-FXYD2, IFT74, SMIM8, CEP290, ZNF587, RFT1, PALB2, MINDY2, TRAPPC11, ZNF790, RP11-1023L17.1
